Organism: Homo sapiens
Source: Enrichr library DisGeNET
Set type: genes associated with a disease
Resource: https://www.disgenet.org

Genes (24):
- POMK (protein O-mannose kinase)
- PIK3R2 (phosphoinositide-3-kinase regulatory subunit 2)
- CHST3 (carbohydrate sulfotransferase 3)
- PSMB8 (proteasome 20S subunit beta 8)
- ATR (ATR checkpoint kinase)
- B3GAT3 (beta-1,3-glucuronyltransferase 3)
- FKRP (fukutin related protein)
- DAG1 (dystroglycan 1)
- GNAQ (G protein subunit alpha q)
- KCNJ1 (potassium inwardly rectifying channel subfamily J member 1)
- PIGV (phosphatidylinositol glycan anchor biosynthesis class V)
- POMGNT1 (protein O-linked mannose N-acetylglucosaminyltransferase 1 (beta 1,2-))
- CASK (calcium/calmodulin dependent serine protein kinase)
- SH3PXD2B (SH3 and PX domains 2B)
- CYP1B1 (cytochrome P450 family 1 subfamily B member 1)
- ARX (aristaless related homeobox)
- FGFR2 (fibroblast growth factor receptor 2)
- TWIST1 (twist family bHLH transcription factor 1)
- FKTN (fukutin)
- KCNJ6 (potassium inwardly rectifying channel subfamily J member 6)
- POMT1 (protein O-mannosyltransferase 1)
- POMT2 (protein O-mannosyltransferase 2)
- LARGE1 (LARGE xylosyl- and glucuronyltransferase 1)
- OCRL (OCRL inositol polyphosphate-5-phosphatase)

Gene set: Globe of eye large
